Organism: Arabidopsis thaliana
Source: Gene Ontology annotations
Aspect: molecular function
Evidence codes: IBA biological aspect of ancestor; IEA electronic annotation

Genes annotated directly (1):
- MURE (ALBINO OR PALE-GREEN 13): enables, IBA

Genes annotated directly: enables, IEA (11):
AAE3, ACC1, ACC2, AT1G77550, AT4G33760, CAC2, CAC3, GATB, GSH2, MCCB, THFS

Further genes annotated to more specific terms (226):
4CL1, 4CL2, 4CL3, 4CL5, 4CL8, 5-FCL, AAE1, AAE11, AAE12, AAE13, AAE14, AAE15, AAE2, AAE5, AAE7, accD, ACOS5, ACS, ADSS, ALATS, ALB1, APG7, APG8A, APG8H, ASN1,
ASN2, ASN3, AT1G05350, AT1G09620, AT1G17960, AT1G18130, AT1G20480, AT1G20490, AT1G20500, AT1G21530, AT1G21540, AT1G23160, AT1G27160, AT1G28350, AT1G29870, AT1G29880, AT1G30820, AT1G48660, AT1G48670, AT1G49250, AT1G51650, AT1G55090, AT1G63660, AT1G66530, AT1G68270,
AT1G68420, AT1G70570, AT1G72550, AT1G75960, AT1G76290, AT2G07698, AT2G07741, AT2G12200, AT2G12280, AT2G17650, AT2G19680, AT2G20420, AT2G21860, AT2G33840, AT2G34890, AT3G02760, AT3G04480, AT3G04600, AT3G08840, AT3G09100, AT3G16565, AT3G23145, AT3G25660, AT3G25880, AT3G30770,
AT3G30805, AT3G56300, AT3G58140, AT3G62120, AT4G00895, AT4G02120, AT4G05160, AT4G10320, AT4G11030, AT4G13780, AT4G19010, AT4G20320, AT4G24830, AT4G26210, AT4G26870, AT4G29480, AT4G31180, AT4G39280, AT5G02080, AT5G02680, AT5G03406, AT5G07360, AT5G08300, AT5G08670, AT5G08680,
AT5G08690, AT5G10880, AT5G13350, AT5G13360, AT5G13370, AT5G13380, AT5G16340, AT5G19720, AT5G23250, AT5G26710, AT5G26830, AT5G27470, AT5G37530, AT5G38830, AT5G47030, AT5G51470, AT5G63380, ATG10, ATKRS-1, ATLIG4, atp1, ATP3, ATP4, ATP5, ATP6-1,
atp6-2, atpA, atpB, ATPC1, ATPC2, ATPD, atpE, atpF, atpH, atpI, ATPQ, AXL, AXR1, BAT1, BCCP2, BIO1, BRU6, BZO1, CAC1, CARA, CARB, CHLI1, CHLI2, CNX5, COAB,
DFB, DFC, DFD, DFL1, DFL2, ECR1, EDD1, emb1027, EMB1030, EMB2247, EMB2369, emb2742, EMB2761, EMB2768, ERS, GH3.1, GH3.17, GH3.3, GH3.4, GH3.9, GLA1, GLN1.3, GLN1;4, GLN1;5, GS2,
GSH1, GSR 1, GSR2, GUN5, HCS1, HRS1, JAR1, LACS1, LACS2, LACS3, LACS4, LACS6, LACS7, LACS8, LACS9, LIG1, LIG6, MCCA, NAPRT1, NAPRT2, NS1, NS2, OPCL1, OVA1, OVA2,
OVA4, OVA5, OVA6, OVA9, PANC, PBS3, PUR2, PUR4, PUR5, PUR7, PYRB, RNL, RSY3, SAE1A, SAE1B, SAE2, SRS, SYCO ARATH, SYNC1, SYNC3, TWN2, UBA 2, UBA1, VMA10, WES1,
WSD1

GO term: ligase activity
Catalysis of the joining of two molecules, or two groups within a single molecule, using the energy from the hydrolysis of ATP, a similar triphosphate, or a pH gradient.
Identifier: GO:0016874
Synonyms: synthetase activity
Parent terms: is a catalytic activity
Child terms with annotated genes: ligase activity, forming carbon-oxygen bonds (58); ligase activity, forming carbon-sulfur bonds (62); ligase activity, forming carbon-nitrogen bonds (72); ligase activity, forming carbon-carbon bonds (9); ligase activity, forming phosphoric ester bonds (6); proton-transporting ATP synthase activity, rotational mechanism (28); ligase activity, forming nitrogen-metal bonds (5)
